Organism: Danio rerio
Source: Gene Ontology annotations
Aspect: molecular function
Evidence codes: IBA biological aspect of ancestor; IEA electronic annotation

Genes annotated directly (4):
- dus1l: enables, IBA
- dus2: enables, IEA
- dus3l: enables, IEA
- dus4l: enables, IEA; IBA

GO term: tRNA dihydrouridine synthase activity
Catalysis of the reaction: a 5,6-dihydrouridine in tRNA + NAD(P)+ = a uridine in tRNA + H+ + NAD(P)H.
Identifier: GO:0017150
Parent terms: is a RNA dihydrouridine synthase activity; is a catalytic activity, acting on a tRNA
Child terms with annotated genes: tRNA-dihydrouridine47 synthase activity (1); tRNA-dihydrouridine20a synthase activity (1)
